GO term: TOR complex
Species: Arabidopsis thaliana
Database: Gene Ontology annotations
Description: A protein complex that contains at least TOR (target of rapamycin) in complex with other signaling components. Mediates the phosphorylation and activation of downstream signaling components including PKB (AKT) or S6K.
Identifier: GO:0038201
Synonyms: target of rapamycin complex; TOR signaling complex
Parent terms: is a intracellular protein-containing complex
Child terms with annotated genes: TORC1 complex (4); TORC2 complex (2)
Aspect: cellular component
Evidence codes: IBA biological aspect of ancestor

Genes annotated directly (1):
- TOR (target of rapamycin): part of, IBA

Further genes annotated to more specific terms (4):
LST8-1, LST8-2, RAPTOR1, RAPTOR2
